Organism: Macaca mulatta
Source: Gene Ontology annotations
Aspect: biological process
Evidence codes: IBA biological aspect of ancestor; IEA electronic annotation

Genes annotated directly (2):
- CTNS (cystinosin, lysosomal cystine transporter): involved in, IBA; IEA
- SLC46A3 (solute carrier family 46 member 3): involved in, IBA; IEA

Further genes annotated to more specific terms (11):
TMEM44, SLC30A3, SLC30A2, SLC66A1L, AP3D1, SLC17A9, SLC30A4, SLC66A1, SLC45A1, MFSD1, SLC15A4

GO term: vacuolar transmembrane transport
The process in which a solute is transported from one side of the vacuolar membrane to the other.
Identifier: GO:0034486
Synonyms: vacuolar membrane transport
Parent terms: is a transmembrane transport
Child terms with annotated genes: amino acid transmembrane export from vacuole (4); zinc ion import into lysosome (4); purine nucleotide import into lysosome (1); transmembrane transport from lysosomal lumen to cytosol (2)
